Organism: Homo sapiens
Source: GTRD 20.06 (part 3 of 7)
Method: at least one ChIP-seq meta-cluster of the factor in the promoter, -1000 to +100 bp from the transcription start site

Bound genes, continued:
ENSG00000246334, SFT2D3, GALNT9, CHMP4B, LOC105377261, ENSG00000260806, FHOD3, DLK2, ENSG00000256742, LY6G5C, PARVA, DHRS4L2, TRBV10-3, AL139035.1, XPO5, ENSG00000249540, ENSG00000236703, PYROXD2, WDFY2, TSPAN1, MIR8059, OR10T2, SNX17, CDIN1, AC078802.1,
PUSL1, TCTN1, GATB, H4C5, RBM20, SNORA71C, FDPS, BBS1, GPANK1, ENSG00000230832, PID1, LYRM4, DCTN4, GLO1, NFKB2, RWDD2A, OR1Q1, AC027307.1, VPS52, JRKL, GALNT10, ZMPSTE24, ZBTB9, SEMA4A, UBE2N,
SYN2, IQGAP2, DECR2, HP1BP3, GAB2, TXNDC5, ENSG00000260103, PPARG, TP53I13, C11orf68, SORBS3, IRF2BP2, MAPK8IP3-AS1, RGS22, CFAP46, FOXA2, P4HA3, IFNWP19, LINC00106, LINC01317, HEATR3, AMIGO1, SLC46A1, AC243654.1, KRT19,
HSPA1B, ZIC2, SBDSP1, NOL12, TEX14, IRF1, EXOSC10, ZC3H11A, RTL10, RNF139, PABPC1, ASPHD2, CEP120, CYC1, ENSG00000255254, MYSM1, RPS24, ENSG00000282024, S1PR5, VHL, LINC02356, ENSG00000235159, RFPL4A, LSM10, ENSG00000258569,
AC008622.2, ENSG00000166848, MIR6832, XIAP, P2RY11, PGBD5, UFM1, AC012363.1, DLG3, NIPA1, ENSG00000270200, AC099508.1, PNPT1, AC079328.2, ENSG00000234685, CHMP1B, PPAT, ENSG00000225014, NUPR1, AC084211.1, FAM229B, ENSG00000273184, B4GALNT1, AC020558.1, CEP55,
CCDC192, PNO1, ZNF26, LINC01278, STK38L, ERGIC2, DLX2-DT, AC017104.3, SNORD88B, PCNA, OGG1, HNRNPD, KDM7A, TMEM131, TMPO, AGER, AC068724.1, ZNF438, TVP23C, TOX2, ACVR2A, ARHGAP4, AL021707.1, MANEAL, CCDC80,
LINC00523, LRRC37A3, SLC35A1, AC017116.1, MCUR1, EBF4, PHKA1, CRYL1, GPATCH1, KBTBD8, ZNF697, KALRN, NAXD-AS1, CKAP2L, SHBG, PRKN, APBB2, FPGT, ENSG00000269921, TBC1D22B, WASF1, AP5S1, ENSG00000283635, CENPB, WNT9A,
ABCC3, PHF21B, ENO4, SPACA9, ENSG00000255552, FAM20C, HEXA, DPY19L3-DT, SLC26A10P, GGPS1, ENSG00000273259, CDC27, LINC02506, ELP6, ARL17A, ENSG00000261423, CLCN4, SLC30A3, SLC67A1, THAP3, STK3, ENSG00000186152, NCKIPSD, AGPAT2, MN1,
UQCC3, ENSG00000274878, LOC101928796, SAP30L-AS1, FAAH, HNRNPH3, TUBA1A, MLYCD, LINC01191, PLEKHG5, SNHG17, CRYM, ZNF606, TKFC, STX7, ARCN1, ITGB2-AS1, TIMM8B, TSSC4, NBEAL2, RAB8B, HYI-AS1, PFKFB3-AS1, NMNAT1, LINC00163,
ENSG00000181222, ENSG00000278905, LOC105374796, DRAM2, WDR91, AL020997.2, ENSG00000274915, GAB1, GNG3, SLC25A13, CCDC160, ARHGAP6, RUMY1, B4GALNT4, PDE7B-AS1, ENSG00000225205, MAPK11, LNP1, NSMCE1-DT, SIX6, PLA2G4C, CASP3, ICAM5, LOC124904137, ACOT9,
CDKN3, ZSCAN5A-AS1, PLEKHG1, AARS1, ELMO2, POLG-DT, ACTL6A, BRSK2, REV3L, GCNT1, CHSY3, KIF15, AC091053.1, ENSG00000225675, ZC3H13, ANAPC13, ZMIZ1-AS1, NDUFA2, DNAH17, RSPH3, IKZF5, IP6K2, TGIF1, ENSG00000256514, AC090617.3,
SRSF2, CDKL3, ATP8B1-AS1, ENSG00000229931, SAXO1, SNRPN, HOXA3, CRLF1, ENSG00000257497, PRKCSH, AC124861.1, ENSG00000267125, RNU7-134P, ENSG00000197943, SPATA2, VPS13D, RIPOR3, ENSG00000273047, ENSG00000225365, ENSG00000233275, COQ4, ENSG00000274259, CASP2, MTG1, ENSG00000260170,
AC010504.1, U2SURP, ANO10, ENSG00000267385, TENT5C-DT, DLGAP1, MIR4637, CDA, PCOLCE-AS1, SNORA40, SNHG10, PELP1, CEP76, ENSG00000266441, ZFP64, PTPRF, PAX6, ENSG00000278977, ZNF527, ZNF717, LINC01709, KANSL1, DDIT3, NXPH4, LINC01619,
FBXO9, PXMP2, ENSG00000256128, BABAM2, ZNF669, AC106820.3, GRN, JPX, AKIP1, RNVU1-34, PQBP1, LRIG2, LCORL, PXT1, NLK, CDKL4, BDH1, ZNF70, ZNF254, ENSG00000226803, AC020978.5, ENSG00000255318, ARRDC1, AC006111.2, CYP2E1,
NFXL1, RND1, DIABLO, SIRT3, CALU, PBLD, ENSG00000226804, AC098850.2, DDX19A-DT, HIRA, PVT1, SNORD83B, ENSG00000274547, AC009133.2, APPL2, RIOX1, RAD23B, PLTP, SNORA33, FBXO43, USO1, TRIM59, ENSG00000249345, SMAD1, TGS1,
ENSG00000124593, PMS2P7, PLAU, NUDT8, RAD51B, ENSG00000279030, ZFAND4, LAMA3, ENSG00000212978, LAPTM4B, RPL4, LZTFL1, AP3B1, SF3B1, NUDT2, USP38-DT, SEPTIN11, FOXL2, SNORD33, FAM157D, PAFAH1B1, SCARNA21, SNORD4B, TMEM14A, KCNK13,
SNX27, CRB1, CCDC9, BCAR1, ZSWIM4, HNRNPA1, DNAJA3, LYSMD3, MDGA1, EZH2, CENPI, SCNN1A, DAND5, AC132872.1, SCAF1, ARHGEF11, FBXO4, C5orf22, ENSG00000258790, MIR6895, POR, KIAA1328, NDUFV1, CHCHD2, FBN1,
ENSG00000233672, TWSG1-DT, AC090948.2, MRPS22, RNVU1-24, ZNF850, TAF5L, LPXN, RAB40C, ENSG00000230946, MRPS35, CLCNKA, TNKS2-DT, LYSMD4, FGF18, LMO4, SMG5, INTS8, CD63-AS1, CAMSAP1, AC008825.1, ENSG00000276302, HSH2D, DGKH, SF3B5,
C12orf43, DDN-AS1, CPEB3, AMBRA1, YAF2, HNRNPA3P10, CUTALP, AKIRIN2, TDRKH-AS1, SNORD45A, PCNT, PIAS4, QRSL1, JSRP1, OGT, AC004771.3, ZNF142, MYO18B, CLPX, NDUFV1-DT, SUSD6, HLX, ADAR, INPP5A, WWC3,
IGHV4-34, ENSG00000255513, ENSG00000257681, IGHV5-78, SPATA6, HDGF, ZNF492, NCEH1, SEMA3G, SYTL1, GPC1, FBXW8, NPPC, ZNF839, MED8, RAD17, SIRAL2, GM2A, NSUN2, GTPBP8, AHCTF1, HAUS6, ENSG00000240338, HPN, ENSG00000270607,
GRHL2, RNF31, TAFA2, SHLD3, BIN2, ENSG00000251151, SPACA5, PRKDC, MALAT1, GRK2, GALNT6, SBF1, ENSG00000235262, MCCD1, TTYH1, ENSG00000230551, RAP2C, DPYSL2, DNAJC30, WRNIP1, AL110292.1, ENGASE, CCDC7, ZNF536, TSNAX,
ENSG00000255568, RCOR2, MRPL42, CAD, L3MBTL1, ENSG00000233170, KIF21A, STPG4, LINC00847, SMPD4P1, CCSER2, FGD5-AS1, ATXN1L, THAP1, ENSG00000279048, LAX1, RUFY4, CROCCP2, TTC7B, ZRANB2, OR51I1, ENSG00000263050, FAR1, TRIP12, ENSG00000261220,
LOC124900265, SEMA3F, EPHB3, ENSG00000229167, ENSG00000266929, COPB2-DT, ENSG00000262420, HEBP1, CTNNB1, ENSG00000196951, PLXNB2, RIPK1, E2F5, VAV1, ENSG00000269352, MSH5, DAAM1, LINC01359, OGFRL1, DIAPH2, MEOX1, ENSG00000256500, HIVEP2, AL158834.2, RPL34-DT,
MIR548L, S100A6, HINT3, CENATAC, SLC25A39, YAE1, ZBED5-AS1, DAP-DT, CAV1, KCNQ2, PRMT2IP, SNHG5, ID4, AL121992.2, ABLIM1, MCM2, BRD4, ADRB1, CORO2B, TARS2, CRPP1, GRAMD2B, WFDC5, FBXO36, GPRASP1,
ST8SIA4, ROMO1, ABLIM2, LOC124900423, MIR4787, PITPNA, AC011257.1, PRSS37, EME1, KCTD15, DNPEP-AS1, SYMPK, NMU, SNORA2B, SNORA74A, RNU5E-10P, LBH, PCGF1, PIH1D1, CLEC4C, OGDHL, LZIC, C12orf76, CCNYL1, PDE11A,
LAGE3, ZNF813, MAZ, RASSF7, SSTR5-AS1, SNORA7A, ENSG00000230021, RNA5SP379, CD83P1, ZNF524, PLEKHB1, CSNK2A1, ENSG00000237438, MCM10, SGO1, TAP1, MROH1, CHCHD4, CASC3, DNAJC9, AC022167.1, FTLP8, STAG1-DT, RBMS3-AS3, HSPA8P3,
SRSF1, RPRML, ENSG00000277967, ZNF740, DAG1, H2BC17, TTC21A, COX6CP14, NIP7, RAB3GAP1, RNU6-1143P, ELP5, MYBPC2, RPL26, DIAPH1, CDK5, UQCRBP3, ENSG00000258743, EXD2, ENSG00000223797, AC138811.1, ZNF790, DGKE, EMC7, TNFRSF10A-DT,
GTF3A, PPT1, ITGB1-DT, SNAI3-AS1, ENSG00000226445, ZC3H7B, TRPM6, PHYHD1, LIF, ZNF681, TRABD, ENSG00000214439, TBCCD1, DIPK1B, ARPC5, CC2D2B, RNU11, ENSG00000275372, ENSG00000268105, RP9, SSU72, TRRAP, SLC41A2, KCNK9, EIF2B2,
INO80B-WBP1, POLR2L, IL2RG, ENSG00000278773, STARD7, LINC01647, PFDN5, MIR3667HG, BLZF1, ZMYM1, RHOF, NUP210, RNY4, SP1, AGK, ZNF680, FAM171B, AC104119.1, INTS3, RNASE4, EML2-AS1, ENSG00000260213, CCDC167, ENSG00000272931, SLC52A2,
LINC02610, AC007100.1, ENSG00000231770, ENSG00000253218, RBPMS-AS1, PAXBP1-AS1, SHTN1, ENSG00000261242, RMND1, ENSG00000275945, ANKRD9, SEPTIN4, ENSG00000239569, AKAP1-DT, LRP2BP, YWHAB, LRRC47, ENSG00000224311, LOC101929372, LINC02983, MTHFD2, CLIC2, MLF1, CFAP43, PRDX2,
ANAPC7, ADAT3, UPRT, SSR4, GTF3C2-AS2, MRPL49, ENSG00000267858, PLA2G15, TBXAS1, LOC124909401, C10orf95-AS1, SEC13, AC084346.1, SCAPER, CASP6, NR2C2, SYN3, C21orf58, LAYN, FAM187A, COL11A2, KIF3C, snoZ196, ENSG00000234478, EMC6,
AC005005.3, FAM89A, UMPS, TRIM52, RNF113A, TOX4, OR52D1, RNU6-177P, ATP5F1E, ENSG00000236677, FBXO27, GLT8D1, PRKAG2, SLAMF7, MIR7845, MIR6865, SAXO5, CCDC38, MTA1-DT, RMI2, RNU6-540P, PKD1, TMEM139, ENSG00000266904, ZNF195,
CHIC1, MAP9, NBPF26, RFX1, MIR1282, SLC25A19, NAAA, DIS3L, RADX, MCU, LINC00513, PDXDC2P, ENSG00000267750, PRKAB1-AS1, VMP1, ENSG00000268163, FO704657.1, FBXL16, PPP1R14B-AS1, KIF14, DNA2, SNORD82, CCDC57, SNORD35A, SELENOI,
TMEM175, ENKUR, AGAP2-AS1, HMGB2, LINC01128, RUFY3, NCF4, ZNF35, SHKBP1, ENSG00000279504, RELT, GIGYF2, PSMD10, ENSG00000239881, GYS1, F11R, AC051619.8, DLC1, AC133550.3, ZNF836, HERPUD2-AS1, YEATS4, SIL1, ENSG00000261485, MAMSTR,
INTS1, CTNNA1, NUSAP1, STXBP6, ZNF682, PCM1, MT-TP, NCS1, TMEM45A, CFAP157, SBF2, BBOF1, COQ7-DT, AP003419.2, SH2D3A, LAMC2, ENSG00000260537, BAZ2A, TMEM185B, HSPH1, HOXC-AS2, ENSG00000238132, SMIM10L2B, AC091965.1, RBPMS,
AC087292.1, RNU1-8P, H2BC9, EIF6, AL358781.1, ENSG00000273571, HSPA13, ENSG00000235554, CHRNA10, LINC01115, ZNF346, C8orf33, ENSG00000283411, DIMT1, TIMM44, ZNF263, USP3, MIR181A1, ASCC3, TMSB10, CEP152, NEK4, FRMD6-AS1, ZMYM6, DENND5B-AS1,
RHPN1, ZNF584, AL359922.2, DPH3, CAMTA1, TCEAL8, POLE4, AC092953.2, TK2, CLP1, SPARC, AL158152.2, FLT3, FAM149A, SRSF11, GNA11, PIP5KL1, PSMA7, MYL6, MAP3K15, POLR3C, TM4SF1-AS1, ZDHHC20, AC105219.2, AP005432.2,
S100A4, PIAS3, ENSG00000236156, RNU6-425P, LINC00861, EIF3EP4, MIR4641, PHAX, CWF19L2, AL354707.1, ZMYND10, ENSG00000256966, PRKAG1, CELF1, ATP5MC2, IRX4, ALG1L10P, ZFYVE1, KLK10, UQCRH, RNU6-856P, ENSG00000268266, HSP90B1, TECR, RUFY2,
ITPK1, HJURP, LYRM9, SP5, CACUL1, TFAP2E-AS1, AC084757.2, POLR3F, ENSG00000261002, RAB2B, CEP57L1, ATP5F1C, SGK1, DUSP4, PROS1, PAG1, RNU4-1, RAB40B, BCRP8, PSMG2, AC139887.4, LGR4, ITGB1, SNAI1, NT5C,
UBE2J2, MICOS10, ENSG00000218757, ZNF888, CDK5RAP1, PRKAA2, IL2RA, CEPT1, ZNF613, PTTG1, TMTC3, GMDS, LNX2, ENSG00000274647, KPNA2, RNU1-155P, CCDC77, SNORA27, THUMPD1, ASAH2B, CLPSL2, ENSG00000232908, CCP110, SLC16A4, RPS28,
RABGGTA, ASCC1, RPL41, PAQR5, TPPP, TMEM126B, MCPH1-DT, AL157813.1, NPR2, PAK1, YTHDF3, MIR6775, TSLIG3C, ENSG00000151611, TMEM91, MYOM1, TXNDC15, NRN1L, PSENEN, TMEM87A, TMEM107, TTC9C, CD81-AS1, LINC01029, MDP1,
HOXA-AS3, NAV1, SLC45A1, AK3, SLC37A4, MIR933, XBP1, AC134043.2, ITM2C, CCT5, CHUK, ENSG00000276089, ENSG00000255823, PRNP, AC068385.1, TNRC6A, TMEM256, GINS4, CSH2, ENSG00000281010, ENSG00000223508, HMBOX1, MIER1, CFAP45, FRG1JP,
RAB25, TMCC1, SNCA, LOC105372321, FOCAD, LINC01634, PRR13, ENSG00000167807, LRCH4, GARNL3, COXFA4L3, HVCN1, CXCL2, RPS13, TMEM39A, PRR5L, ADORA2A, ENSG00000279711, HIF1A-AS3, FUBP3, ENSG00000225880, TSPY26P, ENSG00000282988, EXOSC9, SLC22A5,
AC254633.1, MYORG, IKBKG, ENSG00000243686, SPRED2, MTFR1, DOHH, PHLDB1, IZUMO1, ENSG00000229664, CSTF2, SNHG32, ENSG00000279602, RASIP1, ATP6AP2, ZKSCAN2-DT, RCAN3, SUCLG2-DT, PPAN-P2RY11, SLFN5, ABHD15, ELAVL1, FADS1, SYNM, GIPC2,
MIR5093, AL512604.3, GPR143, PLCL2, MGAT4B, CTBP2, ENSG00000229273, HAL, FRK, ZNF101, ARL16, NTNG2, TP73, RGS5, PPM1J, DDX27, CBX7, ENSG00000264458, SPRTN, POLR2F-AS1, A2M, AC015908.4, ENSG00000250250, RNU6-7, AC019103.1,
LDLRAD3, TULP4, ANKRD42-DT, SNAI2, NRBP1, HYAL2, NPFFR2, COP1, ENSG00000247199, TASL, SPIB, LINC03146, ENSG00000231441, ENSG00000225138, THEMIS, SAXO6, RRM2, RNU6-519P, MOCOS, CDK14, RESF1, AC090527.1, ENSG00000064489, GPX4, ENSG00000267059,
DNAJB5-DT, RNF41, CYB5D1, PVR, ARPP21, RPL21P74, MAP3K2-DT, IKZF4, ZNF20, PDXDC1, ENSG00000253924, ATP6V0E1, SNRPA1, AC010335.1, ITM2B, AP000911.1, JOSD1, ATP2A3, AC132192.1, AC127024.5, ENSG00000258504, PTPDC1, OXSM, SELENOF, NOMO2,
CD99L2, PRKAB1, MRPL35P1, MFSD6, TNNT1, TAB1, SNORA16B, PTPRG, IMMP2L, EMC4, IGHV3-37, ADAM22, ZNF518B, ENSG00000229582, SLC3A2, CMC2, AC034198.2, E2F1, SERPINB5, BRD9P1, PSORS1C1, C3, GTF2F2, AC005920.1, FBXO34,
KCNRG, GPNMB, ENSG00000141858, TPD52L1, C1orf159, ZCCHC17, SNORD58B, ENSG00000176912, DLGAP5, DUS3L, SULT1A1, AC026471.5, SRF, SRCAP-AS1, H4C1, EXOC5, PRPF8, TCF20, MIR9-3HG, DAO, ACOT7, RPS15AP11, STARD6, AGAP6, TBX18,
STMP1, FCHSD2, STXBP1, JPH3, ZBED1, MAPK9-DT, FNBP4, AC104695.4, FARSB, TMEM232, DOCK11, GRAMD1A, ENSG00000273340, ENSG00000278993, CFAP53, PSTPIP2, CLDN15, AGXT2, HAVCR2, ENSG00000186184, KRTCAP2, PLXNB1, HACD1, ZNF277, AP001628.1,
H2BC8, SMURF2, UBALD1, MAST2, DUSP14, DHRS7B, MAPK13, MRNIP-DT, ENSG00000213530, CHEK1, CPT1A, DOC2A, ZNF738, ZBED3-AS1, NUP188, TP53INP2, SEC63, SPATA4, TINAGL1, NECAP1, NSD2, SRPX, PCAT7, CCDC83, STXBP4,
PELO-AS1, SFPQ, CNGA1, ODAD1, ZCCHC2, RAD1, POP7, SPA17, ENSG00000225979, PSMC6, FGF14-AS2, C5AR1, MRPL53, ENSG00000226553, SGPL1, STX5, MEA1, C5orf34, RNU4-71P, CFAP298-TCP10L, WAPL, STIM2-AS1, LOC105371062, NDST3, ENSG00000255339,
LINC00939, CCDC102A, ENSG00000257327, ACSL6, RGS17, FZR1, AC119427.1, IDS, AC007375.3, ATP8B3, MIR3621, TPCN2, C1GALT1C1, CDC26, ENSG00000258376, TMCC2, SNORD30, CREM, YIPF7, ENSG00000271029, RNFT2, TUBA3FP, SLC30A9, LINC03033, FHIT,
GNAI1, HLCS-AS1, ENSG00000267446, ABI2, FICD, TMEM135, AC003991.1, CEP128, ENSG00000258626, IGLV1-51, NFASC, ZSWIM8, ARPIN-AP3S2, IQCN, RAB23, PIGQ, GRIN2B, SATB1, NBPF1, NOM1, MRM1, ARIH2OS, B4GALT6, C12orf75, RNU6-97P,
DNTTIP2, AS3MT, HMGB3, OTUD7A, SLC35D4, TMEM116, LOC124900306, RNU6-31P, ENSG00000170089, RFX5, LOC124904695, NEBL, AP5M1, CREG1, MDK, EPB41L4B, XRCC2, NXPH1, UBL4A, ZNF823, CORO7, ENSG00000204860, GNG10, USP32, GEN1,
ENSG00000197912, DDX51, PHLPP2, MCL1, CENPU, PLXNB3, NEDD1, ZNF550, C19orf73, ENSG00000251298, VKORC1L1, DHX35, PAPSS1, ZNF419, GGNBP2, LINC01285, SCLY, NREP, FAM138E, SEMA4B, RNF34, PROM2, ENSG00000246898, TRAM1, AC068888.2,
PLCG1, FDX1, HDDC3, SF3A3, CD4, OSBPL8, ZNF10, AUNIP, SPSB1, ENSG00000229758, ZNF71, DDR2, ENSG00000227799, AC026803.2, PER2, DNAJA4, ENSG00000233509, LOC124900202, SAMD10, CMAS, MIR3199-2, MIR6070, ENSG00000258658, DDX25, KYAT1,
ARHGEF1, AC068580.1, MMUT, TAS2R18P, SPATA1, BSCL2, ZNF398, RUSC1-AS1, SUV39H2, LINC03021, IGSF9B, ENSG00000277572, PFKP, FHIP2A, CTBP1, PLEKHG3, PAXBP1, WDR35-DT, AC020978.4, PHKG2, TCEAL1, SCAANT1, JAKMIP1-DT, AC008982.2, TRIM47,
TYW1, C19orf12, SIRAL1, PAFAH1B2, ENSG00000231294, EHD3, ENSG00000269181, SH3GL3, LOC730668, NXF3, POPDC1-AS1, CAPN5, AC233280.1, SOS2, MAP4K3, ST8SIA6, PRIM2, ENSG00000271119, GRHPR, RPRD1A, CFAP410, ZNF284, CFLAR-AS1, WDR73, TMEM9B,
SLC4A7, PEDS1-UBE2V1, COLEC11, AC104695.3, MYO15A, FTCDNL1, IFT57, SH3YL1, MYO9A, ATM, ENSG00000231584, NCALD, CSNK1G1, ACOX2, BLTP1, TIMM8A, SAT1-DT, TMEM86A, CAPN10, ENSG00000259066, ZNF784, ZCCHC7, TP53I3, ZNF551, DACT3-AS1,
ENOX1, ENSG00000223546, TLR1, VSIG10L, KLRC2, GOLGA1, CD151, LZTR1, PTCD1, EGLN3, H2BC13, ENSG00000279689, IL7R, MCMBP, RBM25, TMEM161B-DT, TAF5, SCOC, C17orf58, MIR499A, LOXL2, DDHD1-DT, ENSG00000260352, SUGT1-DT, N4BP1,
MCM6, ANKS1B, AL050404.1, CYP3A5, AC027031.2, ARSJ, PGAP6, MINDY2, PSMB9, RNU1-136P, UNC5CL, COL20A1, TRIM36, RENBP, CHRNA7, FBXO33, MIR5708, NR0B1, TYRO3, CEP290, AC025283.2, RNPC3-DT, CU104787.1, TMEM11-DT, RBM5,
WWP1, RRBP1, VPS29, CLPTM1L, COG6, TPTE2-AS1, ENOSF1, EMX1, ENSG00000256950, TUBGCP6, ZFP82, H2AZ1, WDR38, MTHFD2L, DBIL5P, OSCP1, LANCL1, ENSG00000200084, PSMG1, LPAR2, METTL3, PCSK6, BRWD1, AL365436.2, LL0XNC01-250H12.3,
PDLIM3, NUP133, AGAP3, C8orf88, NOP10, FBRSL1, SHCBP1, ZNF770, ARHGAP9, MTCO3P12, TUB, ACOX3, ABRACL, ATP5MK, MT1E, RAPGEFL1, KYAT3, CNPY3, SNRPF-DT, RTN4RL1, SLC39A10, ALG3, ZNF8, DBP, DNTTIP1,
NDUFC1, DNASE2, PDLIM2, PLD6, CLDND1, SEC14L2, FAM120AOS, ENSG00000196266, LINC02722, PPP4R3A, KCNC4-DT, ZNF256, RAB17-DT, LINC01143, ATOSB, C6orf136, MEIG1, CHI3L2, ATP6V1B1, MIR4525, PMS2CL, CYFIP1, AC005253.1, AMPD2, ENSG00000267001,
BAG2, TGDS, INF2, GAR1-DT, ENSG00000272967, SNORA41, FBXL14, VTN, DDB2, UCP2, WASF2, EFHC2, RTCA, AC013726.1, ASIC1, EFNB1, C12orf57, ATP6V1G2, ADGRD1, SAP30BP-AS1, TIMMDC1, ENSG00000234690, ELAC2, CCNY, ALG6,
ADIPOR2, LINC02609, LINC02981, MIR760, GPATCH2, CYB5A, APLN, PIGC, PDE4D, CCDC82, NOL6, COX5A, ENSG00000273512, NDUFAF7, DMAP1, TRBV7-2, SCAI, SLC7A5P1, TOMM22, KRT8P12, ENSG00000257433, ENSG00000223375, PIEZO1, AP1B1, ANTXR2,
FAM234A, TMEM151A, SRRM2-AS1, ADGRG7, S100A14, CHAC2, ZNF233, PAFAH2, SLC43A2, NR2C2AP, ENSG00000236514, MRPS12, WHR1, PPP3CC, RP2, CSNK1G2, ENSG00000252211, CATSPERD, AC015795.1, GFY, RBSN, ATRN, SLC9B2, AC010834.1, C6orf47,
MKI67, DRC9, HMGXB4, THNSL1, PRDX6, MARVELD3, UBE2FP3, C1GALT1, THBS1, SPPL2A, PXYLP1, PILRA, NAA25, AC104118.1, PYGO2, MCM7, PCSK7, SYNRG, EI24, ENSG00000280067, CALCOCO1, MRPS18C, RPIA, CCT7, ENSG00000235748,
RRM1, RRS1-DT, AC005332.1, IL21R-AS1, POPDC3, RPS6KA5, GABARAPL1, RUNDC3B, TMEM37, MITD1, GXYLT2, FKBP15, IL17RE, IRGM, ATP1B1, PUS10, ENSG00000261514, MOV10, FBXO10, MRPL24, MED7, HOTAIR, SMAD6, ATP8A1, FSTL3,
AKT1S1, MYCBP, TBC1D9, SMUG1, TARS3, H2AC21, ENSG00000255050, SALL1, MAP3K4, PADI4, SEPHS1, ACTG1, ENSG00000232202, POMT1, MIR3155A, BHLHE23, USP19, MOK, FOXK1, AC007036.1, ZMIZ1, GAN, BPGM, FBXO41, QTGAL,
DDX41, HIGD2B, NRXN2, TRIM69, ENSG00000236540, KCTD6, ATG5, ZNF74, KIF13B, SLC37A2, SASS6, EFNA5, CLCN2, ANKRD49, U47924.1, EVA1B, ZDHHC2, TMEM123, SPEF2, SPRY2, ESRRB, RIMS1, COPRS, GHDC, DNAJC12,
KCTD18, C12orf74, MIR4521, MICOS10-DT, CEP192, TRIM16L, AC007637.1, LINC00896, BCL10, ENSG00000234426, AC008581.1, ENSG00000274269, RAB4A, KRT18P55, TMEM106C, TNS3, LRRC20, BAMBI, LIMS1, DLG5, COMMD9, ARG2, TRIM32, GLIPR1, NEK7,
LINC01535, PTPN4, ENSG00000253720, CADPS2, CETN2, ZXDB, ENSG00000260493, SCML4, ENSG00000272525, PSMB8-AS1, TRIM65, XKR5, MRPL39, ZNF572, LINC02236, LINC01280, ENSG00000260714, NPAS1, PLAGL2, ENSG00000248674, ENSG00000165121, NPLOC4, RPS2P47, ACSL4, TESK2,
DROSHA, GNA13, RBM10, HSPA8, JPH2, MIR3180-4, MIR3678, LYPLA2, AGK-DT, IFT46, TYW2, SUSD3, AQP11, ENSG00000228432, SNORA19, ENSG00000259080, ASB14, AC017002.5, TBCC, RNU6-433P, AC136475.3, ENSG00000235298, ZKSCAN8, YJU2, TPMT,
ENSG00000246560, MIR4674, ARFGEF3, RRAD, TRIB3, TBC1D25, AC108868.2, RNU6-890P, RPL31P26, ENSG00000255182, RAB24, MARCHF2, RANBP10, ENSG00000188185, TSC22D4, SIVA1, LINC02434, RPL35, ENSG00000257839, ILRUN-AS1, AL133346.1, PANX1, TSNAX-DT, MYH9-DT, AK9,
TYW5, ATG4B, ENSG00000258815, NABP2, SPINK2, FKTN, C21orf91, RPL36A-HNRNPH2, ENSG00000230138, SMN2, ABCG4, BUD13, TCEANC2, BCL7B, DOLPP1, NOTCH1, MIA2, ENSG00000278991, TAFA5, ATP7B, PDGFRB, CEP104, TMEM147-AS1, FBXO16, TSPAN15,
PDIA3, JMJD6, TOMM40L, CRLF3, MGAT5B, C1orf52, LRRC10B, UBFD1, CDCP1, MED15, AC012313.7, GAK, BSN, SMARCAL1, UBXN4, ENSG00000261761, GTF2H2C, VPS50, NFX1, AC024940.6, PET100, COX6B2, RAB11FIP3, RAD21-AS1, ZNF79,
CALB2, OGFOD2, AKAP7, SOCS5, AL512652.1, LINC01448, CRABP1, SIRT1, AC010139.1, SENP3, USP16, RUMY4, WNT3A, DNMT3B, ZNF507, PHLDA2, AC112907.1, PTHLH, PNPLA8, ACTMAP, RNF207, C9orf85, TBX21, ZNF280C, ATP2A1,
AL162582.1, TMEM217, CRCP, LINC02018, ISYNA1, GTF2E2, ZNF24, PLEKHG7, RNF25, RGL2, ZHX1-C8orf76, SBNO2, PTPRM, SQLE-DT, ANKRD13D, MSRA, PSMC3IP, QRFPR, NSD3, LAMB1, NTSR1, NEDD9, AC007686.3, RAB8A, LOC100422399,
BBS4, OTUD3, LOXL3, SNAPC5, MAGED2, H3C4, PLA2G2C, LMTK2, PCDH1, RERE, ZNF558, RABEPK, ENSG00000268061, KATNBL1, WDR45, MRPL38, MPPE1, RINT1, RGS13, ENSG00000267396, RAB31, DNAJB5, H3C11, KAT7, SYT3,
ERI2, MPC2, PGAP1, ENSG00000261759, PLGRKT, POLE2, TMT1A, FAM86MP, TREX1, OSGEPL1-AS1, ZW10, ZNF318, DCP1B, MT1G, AL136172.1, HOMEZ, ENSG00000242598, ALG1L9P, LINC00941, GREB1L-DT, PTMA, HTR7, CCDC22, ZNF480, CPEB2,
ZNF736, CD33, ZNF282, IRS2, ZYG11B, PCDH12, AL662797.1, TTC14-DT, MRPS16, ENO1-AS1, TNFRSF21, TRIT1, ABHD14A-ACY1, ALOX5AP, LCA5L, SLC36A4, PIP4P1, MAPK8IP3, SYTL2, H2AZ2, PHKA2, APOBEC3C, ORMDL1, LOC124901526, SLC12A9-AS1,
GAL3ST4, TRPT1, MAP3K5, ATF7-NPFF, ENSG00000279840, RLIG1, SFR1, TOLLIP-DT, BNC2, NID2, ZNF407-AS1, FBXL3, MOCS3, NSUN7, ENSG00000280408, PPIAP41, DNAJB14, SLC44A2, ENSG00000258964, MAN2C1, STIM1, BEND3, LINC00857, AC012368.1, ENSG00000279362,
TYSND1, AP4E1, AC239799.1, LOC105370792, FADS2, AC100791.2, ANAPC5, AC007834.1, OR51Q1, MYCBP2-AS1, TOB1-AS1, KIF5B, MIR4717, GFUS, ENSG00000198948, DGKQ, TSLIG2, ANKRD39, NEU3, AL731571.1, SNHG15, KDSR, PLOD1, ALPK1, MIEF2,
FAM241A, RCBTB2, KMT2E, CA12, ENSG00000235501, MT-TI, RPRD2, SLC25A29, HAPLN1, C20orf96, GOSR1, ENSG00000220848, AL592166.1, KDM4C, FAM169A, ENSG00000272980, NPRL2, AC078778.1, GTF2F1, ENSG00000231170, CFAP99, NBPF14, RN7SKP160, ATP5PB, ZNF564,
METTL5, WDR81, OLMALINC, ENSG00000266885, BORCS5, LOC105377329, PPP1R26, FGFR3, AFTPH, NEURL4, SNORD49A, AL356441.1, GLYATL1, MDN1, JPT2, RUSC2, DSC3, EDEM2, NR4A1AS, PCYOX1, SEC1P, ZNF143, CENPO, VSIG10, AC117402.1,
PKD1-AS1, ATP5MC3, NGFR, CCNDBP1, LINC02912, KLK7, ENSG00000216775, SLC45A3, LINC02212, ENSG00000213875, RNA5SP174, PNISR, MIR219A1, HCG11, ABHD17C, SLC2A8, BBIP1, ICAM3, AC105137.2, GRB2, PIK3CD-AS2, LRRC3, PLCD4, CASD1, ENSG00000259595,
ZNF605, OTUD1, BAIAP2L1, ENSG00000279329, SNORD14A, TMEM216, TRIM38, ENSG00000260851, TLE6, PGM2, LINC00472, GNPDA2, PRAF2, LOC102724023, TP53BP1, LAMTOR1, SUCLG1, ZNF449, LONP1, SPATA7, ENSG00000230061, LINC02026, RNF227, AP000769.2, ENSG00000166272,
MAX, ZNF764, ENSG00000260328, ENSG00000265257, LOC124900275, NPTN, PHAF1, IRAK2, FMNL3, ZBTB42, INTS11, NME1, RUSC1, ITGA6, AC005944.1, RBM5-AS1, N4BP3, SPATC1L, ENSG00000236519, CFAP52, ARHGEF4-AS1, ASNSD1, MGST3, FDX2, HYOU1,
NUP214, RN7SKP11, FAH, POLR1G, GALNT14, AURKAIP1, PAWRP1, SNORA31, DSCC1, CACTIN, ENSG00000272969, RPL21P112, DUT, FKBP1A, AC051649.1, DNAJB6, NXNL2, GPAT3, UBE3D, PDLIM4, CSTF2T, NCSTN, AC127496.6, SFTA2, RPL17P9,
CNOT12, AC135050.6, NLRC3, STIP1, MFAP1, USP34, RHOBTB3, WDR1, NUP107, PCDHAC1, OIP5-AS1, AL121761.1, ENSG00000234775, ACYP2, CSAG1, LOC100289518, RAB33A, GARIN5A, VPS28, TNFRSF10C, DCXR, MYO1C, DCAF16, RAD9A, CDC42BPG,
ADGRE2, MOCS2, ENSG00000260430, LOC124900430, HERC1, PGM5, CSRP1, ENSG00000245694, FTCD, RPS15A, AC008264.2, MTTP, ENSG00000226435, PIM2, SMURF1, RNU6-307P, ZNF30, ENSG00000215067, LINC03009, SETMAR, MATR3, NUCKS1, GPR157, RFX5-AS1, CLK3,
GAPVD1, MIR6839, KCNQ4, PSMA3, SLC35F3, ANKS1A, FTSJ1, CARD19, CCT6A, PC, RCE1, SCYL2, MTCO2P2, FLNC-AS1, ANKRD46, MAPK1, ENSG00000279809, DHRS4L1, BOD1, ENSG00000273217, ENSG00000283352, ATP1B3, RFWD3, CPPED1, RPS21-DT,
YWHAH, BBS12, FRS3, CCDC174, ENSG00000248092, UTS2B, SNHG33, DLX1, NEXN, CLASRP, TREX2, STX17, PPFIA1, PSAP, ENSG00000233058, LRP1, LNPEP, MAVS, TCTN3, EXOC3L4, AGTRAP, GATA6-AS1, MEX3C, AGPAT1, EPHB4,
CHN2, ENSG00000283224, FIG4, MBTPS2, SNORD45C, LLGL1, ADAM11, ENSG00000248949, ENSG00000179101, LOC100130612, ZNF232, AP001160.2, ENSG00000279061, LARP1, DHRS4-AS1, BLVRA, UROD, DUBR, ENSG00000250762, MRAP2, TXLNGY, REPS1, ATP5F1D, UBALD2, ENSG00000277142,
LHFPL5, TMF1, GORAB, SGTA, PHYKPL, SRM, LINC00051, TMEM72-AS1, HCLS1, MYNN, ZNF433, DOT1L, MPZL1, ENSG00000237786, EDIL3-DT, LYAR, DR1, ZNF335, DFFB, ATF1, CLEC4OP, SIRT6, DGKZ, ZNF343, AC015818.2,
UBE2G1, SPTLC3, NOL3, PCMTD1, ENSG00000237301, C1RL-AS1, DMTF1-AS1, HTRA2, C20orf204, MRPL20-AS1, AC107373.2, ABTB2, RALY, ENSG00000279138, ENSG00000213160, ENSG00000227962, ZNF684, ZNF579, GNB2, UBE3A, SIMC1, ZHX2, NUCB2, MTCL2, HSPA4L,
WNT5A-AS1, SUMO2, PRICKLE1, POT1, SPN, AL136304.1, HIC2, ENSG00000280132, TMEM171, M1AP, RAPGEF5, KMT2A, RCC2, LAT2, LINC03052, EXOSC5, AL162231.2, LINC02893, BIRC3, KIF1C, LINC02901, MORN4, ENSG00000247570, DAXX, STARD13-AS,
AC118755.2, ATRAID, TAGLN2, ENSG00000241950, AK8, SERF2, EIF1AX, ZFP36, ZNF547, RPL23AP92, USP20, STON2, SLC71A1, WWP2, AKTIP, DTX3, AK6, EIF2S3, ENSG00000272250, FAM86C1P, SCN3B, GRAMD1C, ENSG00000283485, VWDE, STXBP3,
B3GNT3, PICART1, LCOR, GALNT5, U62631.1, SDHAF1, AL137798.1, SNHG19, ENTPD4, MCM9, SLC66A2, USP5, DUT-AS1, ZNF75A, SNAPC2, ENSG00000242162, MT-CO2, ANKEF1, HMSD, ENSG00000227038, MAEA, PNPLA5, MSN, TBP, H3C9P,
DPY30, ENSG00000270775, AMIGO3, ENSG00000272277, ENSG00000240429, AC037459.2, MIF, STARD10, MIR5684, ST3GAL5, UBR2, ENSG00000269026, EMP2, PEX6, AC025766.1, TTLL1, AC011498.3, RAB39A, MAD1L1, PLOD2, HAX1, TIMM10, SLC2A4RG, SPIN2B, ENSG00000267477,
MAP4, C9orf78, IFNAR1, NDUFA3, SIRT4, ENSG00000270982, SALL2, CDC20B, ENSG00000262400, PICSAR, HOXC10, RNA5SP115, FSAF1, TMEM167B-DT, NT5C3B, NDUFB7, MT-TS2, AC011601.1, TNFRSF25, MAP4K1, AL355802.3, ENSG00000278083, ATP6V0B, C5orf47, ENSG00000229539,
GTF3C6, CCDC149, HSD17B1-AS1, FNDC3B, PDE8A, ZNF223, ELL, SNHG25, LZTS2, ENSG00000236643, ZNF324, USP46, SNHG28, OOSP1P1, LINC00355, KTN1-AS1, ENSG00000253603, CHRNB2, BTF3, LINC01833, CBX5, MIMS1, ENSG00000250182, LARP1B, HINT1,
AHDC1, EMC1-AS1, RIDA, POLR2K, IL18BP, LENG1, LOC100422685, RNA5SP282, ENSG00000273341, AP1G2-AS1, ARFGEF1, IFT56, ZNF670-ZNF695, MT-ATP6, HS6ST3, CREB3L4, PSMD8, ENSG00000256591, LRRC27, RILPL1, USP9X, ENSG00000272645, SMARCD2, ENSG00000239500, FNBP1,
PACRG, SHISA2, ZNF215, POLR2M, VAPA, IGLL5, ENSG00000234618, PIGF, FAM162A, DPYSL3, BCL2L13, ENSG00000234336, RAB40A, YBX1, GLMN, ZNF574, AL359397.1, ZNF576, ENSG00000268983, BST2, LOC124907725, VLDLR-AS1, MCC, PPP1R3G, ZNF510,
CRACR2B, GDAP1, LOC102723566, AP001160.3, SH3BGR, DEF6, ARHGAP24, ALOX12, TRAF3IP3, SEPTIN7, ENSG00000275294, C17orf67, AC092118.2, RN7SL569P, RAB3A, NANS, FZD4-DT, PRP4K, PIN1-DT, ENSG00000225521, ENSG00000259775, UTY, CAMKK1, RN7SL688P, GPCPD1,
MKRN3, QSER1, ENSG00000265401, AC100827.3, TBC1D16, LINC01816, B3GNT7, DYM, TMEM120B, EN2-DT, FBXO42, STK17B, RNF26, RASAL1, NME5, AC009032.1, UQCRBP2, KIF4A, PSMB6, MRPL50, CASC2, TCAP, SEMA3B, PWWP2B, CHKB,
CCDC43, CFAP70, C6orf141, HCG9, FBXO32, RAB27A, CSRP1-AS1, SCPEP1, HYAL1, AL157392.3, PPP2R5D, ZC3H12C, AL157871.2, CHPF, TESK1, HNRNPK, AC015849.3, SCNN1G, HSPA1A, CDC16, LINC02572, TRAJ21, DOP1B, ISM1, PELATON,
ENSG00000271970, RASA1, NQO1, PSMB1, MIR7-3, OR6C70, CCDC183, ENSG00000280407, AL121583.1, SNORD69, FASN, ENSG00000254027, CFAP206, HPD, LINC01224, IL11, TGFB1, TSGA10, ZNF467, IL12A-AS1, SNORD88C, MRM3, ZNF14, AC022784.3, ENSG00000254554,
DENND2D, GATAD1, TTC13, DIS3L-AS1, ECSIT, NOA1, OGFOD1, ZNF383, AP005262.2, CENPM, CDC50A, AC006504.7, CPEB2-DT, ENSG00000223475, THUMPD2, MIR3150BHG, SYCP1, LRIG3-DT, PEA15-AS1, COX8A, HSP90AB1, KDSR-DT, BRME1, KANK3, PDCD7,
SLIRP-OT1, ENSG00000238045, SLC1A4, ADPRHL1, RTL8B, PMPCB, ANKZF1, AC006449.2, HDAC9, GSTO2, DNAH7, SNORA30, CSMD3, ENSG00000223398, ENSG00000234323, INTU, H2BC18, POU3F1, ENSG00000283234, AC123595.2, TBC1D4, ZNF391, SNORA14B, CYB5R2, MAP3K6,
L3MBTL3, RFPL4B, HDLBP, SNORA81, SORBS2, AL512380.2, TIGD4, ENSG00000260219, AL445645.1, OVOL2, ENSG00000270876, MCRIP2, AL158211.3, ENSG00000280239, TSC22D1-AS1, ABCF3, DERL1, ENSG00000271698, ENSG00000249378, IRF2-DT, ATMIN, ENSG00000218537, CTSZ, GPR4, DPH2,
SYT1, TTC22, UNC119, ENSG00000259115, DBR1, ALS2CL, CIBAR1, ZSCAN16-AS1, CDC42EP3, AC112495.1, SEC31A, AC015574.1, ENSG00000252850, NRF1, UBQLN1-AS1, SOSTDC1, GPD2, WASF3, PITHD1, UBL7-DT, MAP4K2, AC068643.1, ENSG00000262001, FAM218A, MYH10

Factor: SUPT5H (SPT5 homolog, DSIF elongation factor subunit)
